Charcot-Marie-Tooth disease type 2A2B
Rattus norvegicus, Alliance of Genome Resources disease annotations

A Charcot-Marie-Tooth disease type 2 characterized by onset of peripheral neuropathy in the first years of life that has material basis in homozygous or compound heterozygous mutation in the MFN2 gene on chromosome 1p36.22.

Identifier: DOID:0111557
Synonyms: AR-CMT2, Ouvrier type; autosomal recessive Charcot-Marie-Tooth disease, Ouvrier type; axonal Charcot-Marie-Tooth disease, autosomal recessive, type 2A2B; axonal Charcot-Marie-Tooth disease, type 2A2B; CHARCOT-MARIE-TOOTH DISEASE, AXONAL, AUTOSOMAL RECESSIVE, TYPE 2A2B; CMT2A2B
Parent terms: is a autosomal recessive disease; is a Charcot-Marie-Tooth Disease Type 2A2
Evidence codes: IEA electronic annotation

Associated genes (2):
- Mfn1 (mitofusin 1): implicated via orthology, IEA based on FZO1 (Sce)
- Mfn2 (mitofusin 2): implicated via orthology, IEA based on FZO1 (Sce), MFN2 (Hsa)
